Gene list: PMC9327741-Table 1.xlsx-Table S4 UP By IL-6-Unnamed 1
Species: Homo sapiens
Database: Enrichr library Rummagene signatures
Study: PMC9327741
Set type: gene sets mined from supplementary tables of open-access papers
Resource: https://rummagene.com/

Labelled up (12):
ADTRP, ANK3, APOL1, APOL2, CISH, DDIT4, LDLR, PIM2, PLSCR1, PRG4, SFMBT2, TNIP3
